Relations of Homo sapiens CYSLTR1 in curated interaction databases, through Pathway Commons

CYSLTR1 interacts with CYSLTR2 (IntAct/BioGRID) [PMID 17693579, 21203429].